embryonic digestive tract development (GO:0048566)
Rattus norvegicus, miEAA, GO Annotations indirect mature

microRNAs (1):
rno-miR-200a-3p
